ULK1 (unc-51 like autophagy activating kinase 1)
Homo sapiens, KEA3, The Kinase Library library

Content: substrates predicted from peptide-array kinase motifs

Predicted substrates (798):
WDR47 BLM ANTXR2 FAM53B SLIRP COG4 PSMA4 HSPA8 CCDC14 EPB41 NLRP3 EDNRA CASP8AP2 PPIA HNRNPLL DMXL1 ARAP1 DSTYK OSBPL10 TRIP6 YWHAB RPS6KC1 ZFAND3 ITGB2 CLN6
SYBU ST13 EHBP1 PDCD5 ITPKB DSN1 TERF2IP KIF4A TSC22D4 RANBP2 MORC3 PANK4 RNF19A ANKRD11 C3AR1 IRF4 EPRS1 POLE BAIAP2L2 PPP2R1A TC2N VCL ARID1A CCDC92 PIEZO1
ZNF326 SACK1E KIAA1143 PIH1D1 RMI2 LBR FOXM1 SORBS2 UVRAG HAO1 AFF4 PDCL3 POLR1C USP16 TFE3 NRAP PMS2 RIN1 YTHDF2 ARHGAP19 MUC17 SUPT5H MYO1E TRPM7 TAX1BP3
OBI1 BCL7C CCSER2 MIS18BP1 KLF5 RAD18 WDR44 CASK TMEM181 SLC4A1 WDFY3 GPATCH8 CAPRIN1 ADD3 NCAPH KMT2D DOCK9 CDC42SE2 STAG2 GEMIN6 ANXA2 TP63 HDAC7 ATG2B INF2
NT5C2 FAM169A JADE3 FARSA MOGS FASN BDP1 CAVIN1 TXLNG LMO7 HLA-A EIF6 RSF1 RASA4 DDX39B NEB NIN CCDC88A HNRNPM PRP4K MLLT3 ZC3HAV1 DST CCDC8 PALM3
MSANTD4 RGS3 MSI2 DTL FBXO5 LASP1 DOCK8 EIF3K BCR GPRC5C CDK5RAP3 F2RL1 TSC2 RBBP8 GMFG SAP18 CASKIN1 HBEGF SLC6A4 AGTRAP DCP1A PIMREG MB SEC62 DENND2B
TMF1 SRRM2 PRAG1 CTPS2 SEC16A GIT2 RBM19 TRIM29 SACK1G WDR11 HSPA4 MAP7D3 ZNF655 ULK3 LMNB1 CENPA TNIK PLCG1 SLC35B2 AATF ZNF184 ARHGDIB UTRN HAUS6 BIVM-ERCC5
EMD AP2B1 PIK3R4 MLF1 RHBDF2 PRR15 DLC1 MASTL SDCBP SRCAP PBK JMJD1C VPS50 MAPK6 LUZP1 MAP2K2 RBBP6 SERPINH1 DOK3 MAPK8IP2 S1PR1 STEAP1 TASOR2 ARHGAP32 SEC16B
CXADR ARFGEF3 CTTN TKT ATF7IP ACTG2 RBM8A HSPA1A EPB41L2 TBC1D1 PIAS1 TIMCC PDCD6IP KIDINS220 HSPA1B FLNC ANXA5 OARD1 DDTL SACK1B PRR12 FERMT2 PLEKHA1 OSTF1 RUNDC1
HSP90AB1 DAXX GIGYF1 RPRD1B LYST MYH14 JUN PLIN3 PALM2AKAP2 RANBP9 WNK1 NEDD1 PLEKHA3 IQGAP1 RGPD5 IQSEC1 PANX1 KIF11 BRCA1 SUPT16H MICAL1 AKAP5 DNMBP BMP2K RTTN
RBM15B SLTM CD7 SNRK RBL2 EEF2K STOM KRI1 TOB1 MACO1 ETS2 MAP3K2 PECAM1 LIMCH1 ABL2 NBEAL2 PHLPP1 TBK1 GATAD2B GRHL1 ARHGEF2 SACK1F DNAJC21 LNPEP RHEX
TBC1D31 OSBP2 DBNL GAREM1 LTV1 SLC3A2 COPS8 BRD9 MYBL2 SFXN5 ATG101 SAV1 RGPD3 DDIAS GRIN1 SPECC1 SMG9 FIGNL1 GRAMD2B YAP1 RALGPS2 NFATC1 AGO2 RAI1 ZFYVE9
SUZ12 ATP2A2 USP6NL VPS8 PMVK SSBP3 SLU7 ZNF593 SIPA1L1 EIF4EBP1 PPP6R2 TNS1 SERPINB5 ZFYVE16 ABLIM2 RIF1 HECTD1 NCOR1 TP53 SPTAN1 CTNND2 PAK1 HNRNPK NCAPD3 NCOA4
ZMYM4 CDK7 DIS3L2 NAA35 ZKSCAN1 SLC6A3 IGF2BP3 RAD51AP1 FBP1 MYC TOMM6 RAB21 RICTOR PHIP RASA4B AURKB PTPN13 ZNF79 TARDBP RABL6 SLAIN2 PLEK BCKDHB DEK ABI2
SNAPIN ALYREF MATR3 LRFN1 PLEC DENND4B HNRNPR RRP15 CHMP4B DOCK5 F2R TNNT3 RGPD6 KRT6C MCC DNAAF2 MALL PAK2 ABCC5 XIRP2 MTDH SH3BP4 NR3C2 PSMG1 MYH11
ENAH CEP97 YWHAZ ATXN1L CEP250 ITGA4 RBIS PEAR1 RBM27 RGPD4 PRRC2A HOMER3 HMGA1 NPEPPS HK2 HSP90B1 ANTXR1 STRN HAUS8 MGA PHB2 CSE1L ZNF816 CADPS2 MDC1
UQCRC1 RUFY1 SPHK2 CSN1S1 CDK5RAP2 TNS3 CHD2 DDX59 GORAB IRS2 EXOC4 CENPF USP8 XRCC6 CDR2L PLXNB2 SMARCA1 CANT1 KDM1A SSRP1 PEX1 MAP2K4 KDF1 SLC7A14 RAB11FIP1
PTPN3 NUMA1 CCDC50 PPP1R12A WNK4 INTS12 TLN1 FCHO1 BSN CEP128 DSP FOXK2 INCENP SSBP2 CPAP PKM PTK2 NRBP1 BNIP1 ARHGAP45 ZNF668 ARL6IP4 OSBPL1A SLC1A3 TTC7A
TMEM233 TRAFD1 TOPORS SUPT20H MTFR1L ERCC5 NOS3 RAB11FIP2 SNW1 TPD52L2 PLA2G4A RNF123 TP73 NF1 MAST4 COBLL1 CNOT2 SSX2IP CCDC6 PKP4 ITGB4 GARRE1 NIPBL RAI14 PODXL
LIMA1 TSC1 CHD7 HNRNPA1 CCDC124 BANF1 KPNA2 RIPK2 RAB11FIP5 GIT1 APP ZDHHC5 DCX CYBRD1 BRD2 RPA2 PHF14 PNPO FPR2 MIA3 INSR STAT1 PABIR2 TDRD3 EDC3
CLINT1 PBRM1 PKP2 RPSA CD5 POLH WAPL PALS1 DDT CKM SLC25A3 SEMG1 WNK3 CDC37 ADD1 HSPB7 AP1G1 WDHD1 CALD1 CLMN STAM2 RHOBTB3 MKI67 LGALSL KIF15
DDX3X TBC1D22A ACSS2 EEPD1 KIAA0930 ATRX NAB2 ZNF622 PHF6 SARS1 RESF1 PRR14 TMEM94 DAPK1 ZMYND8 SKAP2 TP53BP1 HASPIN RELA TTYH3 FBLIM1 GIGYF2 PHF1 NR3C1 SF3A2
CKAP5 HEATR1 PLXNA1 CLTC BAIAP2 ARHGAP35 USP47 MRE11 TBC1D5 CDV3 AMOTL2 YARS1 TRMT13 TRAPPC6A FABP3 SYNM ACIN1 SSTR2 ABLIM1 NCK1 DAB2 NUDC ETS1 PCNT RAD21
FOXJ3 NPM1 MYH9 OFD1 ZFP62 CEBPG MAST2 AKAP13 LIPE DDX20 GPATCH2 IBTK ENO1 PFKFB2 NELFE EZH1 TJP1 SLFN11 TPPP3 BORCS8 EML4 CLNS1A MARK2 BECN1 CAVIN3
AKR1A1 MCF2L NDRG3 PKD2L1 ZNF384 SENP1 ACTA2 CTNND1 PXN CNR1 ILF3 PCBP2 NUP93 FAM171A1 ZBTB48 IRAK1 ARCN1 ZAP70 SERBP1 SLC16A7 CHEK2 FHIP1B DOCK7 PPFIA1 TTF2
SETX BAD RAB10 SYNRG CLVS2 DNAJC5 KRT6A ARHGAP15 ANXA11 NFIC CHUK PDXDC1 SUGT1 STAU2 ADAM22 SHROOM2 HIP1 DDR2 LAIR1 KCNQ1 DAP3 UIMC1 FCHSD2 ROCK1 RAF1
PPHLN1 LRBA ATXN10 PRKCD EEF2 SEMA6A SEPHS1 WDR24 PTGER4 MAP1A VANGL1 CIITA NSRP1 MME TOP2B AMPD3 HSPA4L TYR INTS3 KIF2C ULK1 FAM219A BIRC6 UTP15 RAPGEF2
SLC10A2 DENND4A P4HB CLIP1 KIF20A SLX4 TRAT1 MKNK2 SENP6 RPS28 DDX39A TANC2 CAMK2D UBIAD1 NOX5 FTO IKBKG TPR EXPH5 TFG IKBKB NECTIN1 LARP1 GOLGA4 PDE4D
IGF2BP1 MARS1 CDX2 LMOD1 MAP3K20 RGCC HIPK2 TVP23B MAP3K5 NEK3 CTNNA2 JAK1 UBE4B ATAD5 NUP107 HINT1 SNX30 CDC42EP4 PFN1 FRMD4B HSPA1L C2CD2 HERC1 FOXK1 PRKAR2A
WWC1 HERC2 SON PHF12 BLTP1 BRCA2 RAB42 CAMSAP2 TMIGD2 MAP7 ATG9A HCLS1 RGPD8 VIRMA CDCA2 CFDP1 DLG1 CCNYL1 VDAC1 SDE2 GLG1 ZNF598 RB1CC1 JUND ALX1
DOCK10 POLR1F CENPE TRIP11 DDX50 GCN1 FOXN2 PRMT5 RCN2 AHCTF1 TAPT1 NUMB CTNNA1 MFF LGALS1 SVIL FKBP8 ANAPC1 ARHGAP18 MAP2K1 GTF2I BRD3 CST3 LRRFIP1 SATB2
HDGFL2 LMTK2 PKP1 CAMLG CTNNBL1 TRPM8 TTN CTNNB1 CAMSAP3 CNOT1 AFTPH CCNH KCTD9 ZKSCAN8 DTWD1 USP36 CDK12 PEX26 NGDN RACGAP1 PDZK1IP1 SYNPO DCLK2
